Organism: Nakaseomyces glabratus CBS 138
Source: Gene Ontology annotations
Aspect: cellular component
Evidence codes: IEA electronic annotation

Genes annotated directly (1):
- CAGL0E05346g: part of, IEA

Further genes annotated to more specific terms (4):
- VMA13 (H(+)-transporting V1 sector ATPase subunit H)
- VMA2 (H(+)-transporting V1 sector ATPase subunit B)
- CAGL0L05126g
- CAGL0D04048g

GO term: proton-transporting two-sector ATPase complex, catalytic domain
A protein complex that forms part of a proton-transporting two-sector ATPase complex and catalyzes ATP hydrolysis or synthesis. The catalytic domain (F1, V1, or A1) comprises a hexameric catalytic core and a central stalk, and is peripherally associated with the membrane when the two-sector ATPase is assembled.
Identifier: GO:0033178
Parent terms: is a membrane protein complex; part of proton-transporting two-sector ATPase complex
Child terms with annotated genes: proton-transporting V-type ATPase, V1 domain (4)
